regulation of monoatomic anion transport (GO:0044070)
Mus musculus, miEAA, GO Annotations indirect mature

microRNAs (30):
mmu-let-7b-5p, mmu-miR-101b-3p, mmu-miR-10a-5p, mmu-miR-10b-5p, mmu-miR-1195, mmu-miR-1199-5p, mmu-miR-149-5p, mmu-miR-15a-5p, mmu-miR-181a-5p, mmu-miR-1946a, mmu-miR-1946b, mmu-miR-19b-3p, mmu-miR-298-5p, mmu-miR-301b-3p, mmu-miR-3069-5p, mmu-miR-3082-3p, mmu-miR-3089-5p, mmu-miR-339-5p, mmu-miR-34a-5p, mmu-miR-34b-5p, mmu-miR-34c-5p, mmu-miR-363-5p, mmu-miR-380-5p, mmu-miR-449a-5p, mmu-miR-449b,
mmu-miR-449c-5p, mmu-miR-5128, mmu-miR-546, mmu-miR-876-5p, mmu-miR-877-5p
